Organism: Homo sapiens
Source: Harmonizome dataset DISEASES Text-mining Gene-Disease Association Evidence Scores 2025
Set type: disease
Association: gene-disease associations from automated text-mining of biomedical literature
Measurement: association by text-mining

Genes (78):
- TNF (tumor necrosis factor)
- CRP (C-reactive protein)
- CD4 (CD4 molecule)
- IL6 (interleukin 6)
- ERAP1 (endoplasmic reticulum aminopeptidase 1)
- IL17A (interleukin 17A)
- ACE (angiotensin I converting enzyme)
- RBP3 (retinol binding protein 3)
- NOD2 (nucleotide binding oligomerization domain containing 2)
- IFNG (interferon gamma)
- HLA-B (major histocompatibility complex, class I, B)
- PTGER2 (prostaglandin E receptor 2)
- CD8A (CD8 subunit alpha)
- IL1B (interleukin 1 beta)
- IL10 (interleukin 10)
- IL23R (interleukin 23 receptor)
- ALB (albumin)
- IFNA1 (interferon alpha 1)
- SAG (S-antigen visual arrestin)
- IL1A (interleukin 1 alpha)
- CTLA4 (cytotoxic T-lymphocyte associated protein 4)
- HLA-A (major histocompatibility complex, class I, A)
- IL2 (interleukin 2)
- MRAP (melanocortin 2 receptor accessory protein)
- RCVRN (recoverin)
- HLA-DRB1 (major histocompatibility complex, class II, DR beta 1)
- PTGFR (prostaglandin F receptor)
- CXCL8 (C-X-C motif chemokine ligand 8)
- IFNA2 (interferon alpha 2)
- PRTN3 (proteinase 3)
- MPO (myeloperoxidase)
- CAPN5 (calpain 5)
- IFNA17 (interferon alpha 17)
- SRP72 (signal recognition particle 72)
- TNFRSF10A (TNF receptor superfamily member 10a)
- CD80 (CD80 molecule)
- OPN4 (opsin 4)
- TGFB1 (transforming growth factor beta 1)
- IFNA16 (interferon alpha 16)
- IFNA7 (interferon alpha 7)
- IFNA8 (interferon alpha 8)
- IFNA10 (interferon alpha 10)
- IFNA14 (interferon alpha 14)
- IFNA21 (interferon alpha 21)
- IFNA6 (interferon alpha 6)
- IFNA5 (interferon alpha 5)
- IFNA13 (interferon alpha 13)
- IFNA4 (interferon alpha 4)
- GPT (glutamic--pyruvic transaminase)
- PDCD1 (programmed cell death 1)
- BRAF (B-Raf proto-oncogene, serine/threonine kinase)
- CD274 (CD274 molecule)
- GYPC (glycophorin C (Gerbich blood group))
- IL4 (interleukin 4)
- IL22 (interleukin 22)
- USE1 (unconventional SNARE in the ER 1)
- HLA-C (major histocompatibility complex, class I, C)
- CD28 (CD28 molecule)
- IFNB1 (interferon beta 1)
- FN1 (fibronectin 1)
- TNFRSF1A (TNF receptor superfamily member 1A)
- LTF (lactotransferrin)
- MMP3 (matrix metallopeptidase 3)
- CXCL10 (C-X-C motif chemokine ligand 10)
- TNFAIP3 (TNF alpha induced protein 3)
- IL18 (interleukin 18)
- CSF3 (colony stimulating factor 3)
- CARD14 (caspase recruitment domain family member 14)
- NLRP3 (NLR family pyrin domain containing 3)
- CRYGA (crystallin gamma A)
- C3 (complement C3)
- CCL2 (C-C motif chemokine ligand 2)
- CD59 (CD59 molecule (CD59 blood group))
- TNFRSF25 (TNF receptor superfamily member 25)
- B2M (beta-2-microglobulin)
- IL17F (interleukin 17F)
- CSF2 (colony stimulating factor 2)
- CD86 (CD86 molecule)

Set: Iritis
